Organism: Homo sapiens
Source: miEAA, MNDR precursor

microRNAs (140):
- hsa-let-7a-1
- hsa-let-7a-2
- hsa-let-7a-3
- hsa-let-7f-1
- hsa-let-7f-2
- hsa-mir-1-1
- hsa-mir-1-2
- hsa-mir-101-1
- hsa-mir-101-2
- hsa-mir-103a-1
- hsa-mir-103a-2
- hsa-mir-103b-1
- hsa-mir-103b-2
- hsa-mir-105-1
- hsa-mir-105-2
- hsa-mir-1184-1
- hsa-mir-1233-1
- hsa-mir-1233-2
- hsa-mir-124-1
- hsa-mir-124-2
- hsa-mir-124-3
- hsa-mir-125b-1
- hsa-mir-125b-2
- hsa-mir-128-1
- hsa-mir-128-2
- hsa-mir-1285-1
- hsa-mir-1285-2
- hsa-mir-129-1
- hsa-mir-129-2
- hsa-mir-1302-1
- hsa-mir-1302-2
- hsa-mir-1302-3
- hsa-mir-1302-4
- hsa-mir-1302-5
- hsa-mir-1302-6
- hsa-mir-1302-7
- hsa-mir-1302-8
- hsa-mir-133a-1
- hsa-mir-133a-2
- hsa-mir-135a-1
- hsa-mir-135a-2
- hsa-mir-138-1
- hsa-mir-138-2
- hsa-mir-151a
- hsa-mir-153-1
- hsa-mir-153-2
- hsa-mir-16-1
- hsa-mir-16-2
- hsa-mir-181a-1
- hsa-mir-181a-2
- hsa-mir-181b-1
- hsa-mir-181b-2
- hsa-mir-194-1
- hsa-mir-194-2
- hsa-mir-196a-1
- hsa-mir-1972-1
- hsa-mir-199a-1
- hsa-mir-199a-2
- hsa-mir-19b-1
- hsa-mir-19b-2
- hsa-mir-203a
- hsa-mir-218-1
- hsa-mir-218-2
- hsa-mir-24-1
- hsa-mir-24-2
- hsa-mir-26a-1
- hsa-mir-26a-2
- hsa-mir-29b-1
- hsa-mir-29b-2
- hsa-mir-30c-1
- hsa-mir-30c-2
- hsa-mir-3130-1
- hsa-mir-3130-2
- hsa-mir-3179-1
- hsa-mir-3179-2
- hsa-mir-3179-3
- hsa-mir-320b-1
- hsa-mir-320b-2
- hsa-mir-320c-1
- hsa-mir-320c-2
- hsa-mir-320d-1
- hsa-mir-320d-2
- hsa-mir-329-1
- hsa-mir-329-2
- hsa-mir-371a
- hsa-mir-376a-1
- hsa-mir-376a-2
- hsa-mir-378d-1
- hsa-mir-378d-2
- hsa-mir-450a-1
- hsa-mir-450a-2
- hsa-mir-451a
- hsa-mir-486-1
- hsa-mir-509-1
- hsa-mir-509-2
- hsa-mir-509-3
- hsa-mir-512-1
- hsa-mir-512-2
- hsa-mir-513a-1
- hsa-mir-513a-2
- hsa-mir-514a-1
- hsa-mir-514a-2
- hsa-mir-514a-3
- hsa-mir-515-1
- hsa-mir-515-2
- hsa-mir-516a-1
- hsa-mir-516a-2
- hsa-mir-516b-1
- hsa-mir-516b-2
- hsa-mir-518a-1
- hsa-mir-518a-2
- hsa-mir-519a-1
- hsa-mir-519a-2
- hsa-mir-521-1
- hsa-mir-521-2
- hsa-mir-526a-1
- hsa-mir-526a-2
- hsa-mir-548a-1
- hsa-mir-548a-2
- hsa-mir-548a-3
- hsa-mir-548d-1
- hsa-mir-548d-2
- hsa-mir-550a-1
- hsa-mir-550a-2
- hsa-mir-550a-3
- hsa-mir-550b-1
- hsa-mir-550b-2
- hsa-mir-663a
- hsa-mir-664a
- hsa-mir-7-1
- hsa-mir-7-2
- hsa-mir-7-3
- hsa-mir-9-1
- hsa-mir-9-2
- hsa-mir-9-3
- hsa-mir-92a-1
- hsa-mir-92a-2
- hsa-mir-941-1
- hsa-mir-941-3
- hsa-mir-941-4

microRNA set: Abortion Habitual
